Organism: Homo sapiens
Source: Enrichr library BioPlex 2017
Set type: proteins that physically interact with the named protein or belong to its complex
Resource: http://bioplex.hms.harvard.edu/

Genes (15):
AMD1 DYRK1B EPB41L1 EPB41L3 EZR FARP2 HSPA12A KLHDC3 MSN OBSL1 RABEPK RDX RPS6KA1 RPS6KA2 RPS6KA3

Set: C19orf21
